GO term: regulation of transcription initiation by RNA polymerase II
Species: Drosophila melanogaster
Database: Gene Ontology annotations
Description: Any process that modulates the rate, frequency or extent of a process involved in starting transcription from an RNA polymerase II promoter.
Identifier: GO:0060260
Synonyms: regulation of transcription initiation from RNA polymerase II promoter
Parent terms: is a regulation of transcription by RNA polymerase II; is a regulation of DNA-templated transcription initiation
Regulates: regulates transcription initiation at RNA polymerase II promoter
Child terms with annotated genes: regulation of transcriptional start site selection at RNA polymerase II promoter (8); regulation of RNA polymerase II transcription preinitiation complex assembly (4); positive regulation of transcription initiation by RNA polymerase II (11); negative regulation of transcription initiation by RNA polymerase II (1)
Aspect: biological process
Evidence codes: ISS sequence or structural similarity

Genes annotated directly (3):
- MED14 (Mediator complex subunit 14): involved in, ISS PMID:11090137
- MED16 (Mediator complex subunit 16): involved in, ISS PMID:11090137
- MED17 (Mediator complex subunit 17): involved in, ISS PMID:11090137

Further genes annotated to more specific terms (19):
B52, Dsp1, MED18, MED24, MED7, Nup98-96, Rbp1, Rbp1-like, Rpt4, Rpt4R, Rsf1, SC35, Sec13, SF2, Srp54, Ssb-c31a, TfIIA-L, TfIIA-S, x16
